Gene list: Hamman-Rich Syndrome
Species: Homo sapiens
Database: Harmonizome dataset DisGeNET Gene-Disease Associations
Link: https://www.disgenet.org/browser/0/1/0/C4721508
Set type: disease
Association: gene-disease associations curated from genetic association studies
Measurement: genetic association by data aggregation from genome-wide association and other genetic association studies

Genes (61):
- ABCA3 (ATP binding cassette subfamily A member 3)
- ATL1 (atlastin GTPase 1)
- ATP11A (ATPase phospholipid transporting 11A)
- CCL2 (C-C motif chemokine ligand 2)
- CCN2 (cellular communication network factor 2)
- CFTR (CF transmembrane conductance regulator)
- CHI3L1 (chitinase 3 like 1)
- CXCL13 (C-X-C motif chemokine ligand 13)
- CXCL8 (C-X-C motif chemokine ligand 8)
- CXCR1 (C-X-C motif chemokine receptor 1)
- CXCR2 (C-X-C motif chemokine receptor 2)
- DCN (decorin)
- DPP9 (dipeptidyl peptidase 9)
- DSP (desmoplakin)
- ESR1 (estrogen receptor 1)
- FAM13A (family with sequence similarity 13 member A)
- FN1 (fibronectin 1)
- GPER1 (G protein-coupled estrogen receptor 1)
- HIF1A (hypoxia inducible factor 1 subunit alpha)
- HNF4A (hepatocyte nuclear factor 4 alpha)
- IFNG (interferon gamma)
- IL13 (interleukin 13)
- IL1B (interleukin 1 beta)
- IL1RN (interleukin 1 receptor antagonist)
- IL4 (interleukin 4)
- IL4R (interleukin 4 receptor)
- IL6 (interleukin 6)
- IRF5 (interferon regulatory factor 5)
- KRT20 (keratin 20)
- MAK16 (MAK16 homolog)
- MMP3 (matrix metallopeptidase 3)
- MS4A1 (membrane spanning 4-domains A1)
- MT-CO2 (mitochondrially encoded cytochrome c oxidase II)
- MUC5B (mucin 5B, oligomeric mucus/gel-forming)
- NLRP1 (NLR family pyrin domain containing 1)
- PARN (poly(A)-specific ribonuclease)
- PLAU (plasminogen activator, urokinase)
- PNO1 (partner of NOB1 homolog)
- PTBP1 (polypyrimidine tract binding protein 1)
- PTGS2 (prostaglandin-endoperoxide synthase 2)
- RBMS3 (RNA binding motif single stranded interacting protein 3)
- RTEL1 (regulator of telomere elongation helicase 1)
- S100A4 (S100 calcium binding protein A4)
- SDC4 (syndecan 4)
- SERPINA1 (serpin family A member 1)
- SERPINE1 (serpin family E member 1)
- SFTPA1 (surfactant protein A1)
- SFTPA2 (surfactant protein A2)
- SFTPC (surfactant protein C)
- SRRM2 (serine/arginine repetitive matrix 2)
- STAT3 (signal transducer and activator of transcription 3)
- STAT4 (signal transducer and activator of transcription 4)
- STN1 (STN1 subunit of CST complex)
- TERT (telomerase reverse transcriptase)
- TGFB1 (transforming growth factor beta 1)
- TLR9 (toll like receptor 9)
- TNF (tumor necrosis factor)
- TNFRSF8 (TNF receptor superfamily member 8)
- USF2 (upstream transcription factor 2, c-fos interacting)
- VCAN (versican)
- WNT5A (Wnt family member 5A)
